Organism: Mus musculus
Source: miEAA, miRWalk GO mature

microRNAs (2):
mmu-miR-122-5p mmu-miR-16-5p

microRNA set: GO0001774 microglial cell activation
